# Methylenetetrahydrofolate Reductase Polymorphism

Organism: Homo sapiens
Source: Harmonizome dataset DisGeNET Gene-Disease Associations
Set type: disease
Association: gene-disease associations curated from genetic association studies
Measurement: genetic association by data aggregation from genome-wide association and other genetic association studies

Genes (8):
- CDKN2A (cyclin dependent kinase inhibitor 2A)
- DHFR (dihydrofolate reductase)
- F2 (coagulation factor II, thrombin)
- F5 (coagulation factor V)
- G6PD (glucose-6-phosphate dehydrogenase)
- MTHFR (methylenetetrahydrofolate reductase)
- TP53 (tumor protein p53)
- TYMS (thymidylate synthetase)

Link: https://www.disgenet.org/browser/0/1/0/C2721734
